chr12 11670979 11671425
Gallus gallus, miEAA, miRBase Cluster precursor

microRNAs (2):
- gga-mir-191
- gga-mir-425
